Organism: Homo sapiens
Source: Enrichr library Rare Diseases GeneRIF Gene Lists
Set type: genes associated with a disease
Resource: https://www.ncbi.nlm.nih.gov/gene/about-generif

Genes (226):
ABCB1, AGTR1, AKT1, ALDOA, ALK, ATF1, ATR, ATRX, BCL2, BCOR, BMI1, BRAF, BRCA1, CADM1, CASC2, CASP8, CCN1, CCNB3, CCND1, CCR7, CD163, CD274, CD44, CDH1, CDH2,
CDKN1A, CDKN2A, CHEK1, CIC, CNMD, CRIPTO, CTNNB1, CXCR4, CYP3A4, DANCR, DDIT3, DDR1, DICER1, DUX4, E2F1, E2F3, EGF, EGFR, ENG, ERBB2, ERCC2, ETV1, ETV4, ETV5, EWSAT1,
EWSR1, EZH2, EZR, FBXW7, FGF2, FGFR1, FLI1, FN1, FOSB, FOXO1, FUS, GAS5, GLI1, GLI2, GPNMB, GSK3B, H19, H3-3A, HAVCR2, HDAC1, HDAC6, HIF1A, HK2, HMGB1, HMGN5,
HOTAIR, HOTTIP, HOXB7, HRAS, IDH1, IDH2, IGF1R, IKBKE, IL1B, IL6, IL6R, KIT, KLF4, KMT2A, KRAS, MAGEA1, MAGEA4, MALAT1, MAPK7, MAPT, MCAM, MDM2, MED12, MEG3, MET,
MIF, MIR1-1, MIR101-1, MIR107, MIR10B, MIR124-1, MIR125A, MIR125B1, MIR126, MIR129-1, MIR129-2, MIR139, MIR140, MIR142, MIR143, MIR145, MIR146A, MIR148A, MIR149, MIR152, MIR155, MIR15A, MIR181A1, MIR193B, MIR194-1,
MIR195, MIR19A, MIR200C, MIR203A, MIR206, MIR21, MIR210, MIR214, MIR221, MIR25, MIR27A, MIR30A, MIR326, MIR330, MIR34A, MIR379, MIR381, MIR448, MIR451A, MIR491, MIR497, MIR577, MIR92A1, MMP1, MMP2,
MMP3, MMP9, MTDH, MTOR, MYC, MYCN, NAMPT, NF1, NFKB1, NGFR, NKD1, NKX2-2, NOTCH1, NOTCH2, NOTCH4, NRAS, NTRK3, PARP1, PAX3, PDGFRA, PDGFRB, PIEZO1, PIK3CA, PKM, PLAC1,
PLAUR, PRKCD, PRKCI, PRKDC, PRMT9, PTEN, PTK2, PVT1, RB1, RBPJ, RELA, RNASEL, ROCK1, ROR2, RUNX2, S100A4, SIRT1, SKP2, SLC9A1, SMAD4, SNAI1, SNCA, SNHG1, SOX3, SOX4,
SOX9, SP1, SPI1, SQSTM1, SRC, STAT3, TACC3, TERT, TGFB1, TGFB2, TNFSF10, TOP2A, TP53, TP63, TUG1, TWIST1, VEGFA, VEGFC, WNT1, WNT5A, WT1, WWTR1, XIST, YAP1, YWHAZ,
ZEB1

Set: Malignant mesenchymal tumor
